Organism: Rattus norvegicus
Source: Alliance of Genome Resources disease annotations
Evidence codes: IEA electronic annotation

Associated genes (1):
- Syne1 (spectrin repeat containing nuclear envelope protein 1): implicated via orthology, IEA based on SYNE1 (Hsa), Syne1 (Mmu)

Disease: autosomal dominant Emery-Dreifuss muscular dystrophy 4
An Emery-Dreifuss muscular dystrophy that has material basis in an autosomal dominant mutation of the SYNE1 gene on chromosome 6q25.2.
Identifier: DOID:0070249
Synonyms: EDMD4; Emery-Dreifuss muscular dystrophy 4; Emery-Dreifuss muscular dystrophy 4 with variable features
Parent terms: is a autosomal dominant disease; is a Emery-Dreifuss muscular dystrophy
